# primary ciliary dyskinesia 14

Organism: Xenopus laevis
Source: Alliance of Genome Resources disease annotations
Evidence codes: IEA electronic annotation

A primary ciliary dyskinesia that is characterized by autosomal recessive inheritance with inner dynein arm defect and axonemal disorganization, chronic upper and lower airway infections, and has material basis in homozygous or compound heterozygous mutation in the CCDC39 gene on chromosome 3q26.

Associated genes (1):
- ccdc39.L (coiled-coil domain 39 molecular ruler complex subunit L homeolog): implicated via orthology, IEA based on CCDC39 (Hsa)

Identifier: DOID:0110598
Synonyms: CILD14; primary ciliary dyskinesia 14, with or without situs inversus
Parent terms: is a primary ciliary dyskinesia
